# regulation of bone mineralization

Organism: Danio rerio
Source: Gene Ontology annotations
Aspect: biological process
Evidence codes: IBA biological aspect of ancestor; IGI genetic interaction; IMP mutant phenotype; ISS sequence or structural similarity

Any process that modulates the frequency, rate or extent of bone mineralization.

Genes annotated directly (13):
- abcc6a (ATP binding cassette subfamily C member 6a): acts upstream of or within, IMP PMID:25758222; IMP PMID:33768091
- adgrg6 (adhesion G protein-coupled receptor G6): involved in, ISS
- ankhb (ANKH inorganic pyrophosphate transport regulator b): involved in, ISS
- best1 (bestrophin 1): acts upstream of or within, IMP PMID:38317543
- bmp2k (BMP2 inducible kinase): involved in, IBA
- fndc1 (fibronectin type III domain containing 1): acts upstream of or within, IMP PMID:40306904
- foxc1a (forkhead box C1a): acts upstream of or within, IGI with ZFIN:ZDB-GENO-230210-2 PMID:35885890; IMP PMID:35885890
- galnt2 (UDP-N-acetyl-alpha-D-galactosamine:polypeptide N-acetylgalactosaminyltransferase 2): acts upstream of or within, IMP PMID:29093022
- hmox1a (heme oxygenase 1a): acts upstream of or within, IMP PMID:38671878
- lrp5 (low density lipoprotein receptor-related protein 5): acts upstream of or within, IMP PMID:36120446
- ncoa3 (nuclear receptor coactivator 3): acts upstream of or within, IMP PMID:33326993
- pth4 (parathyroid hormone 4): acts upstream of or within, IMP PMID:28148780
- wnt16 (wingless-type MMTV integration site family, member 16): acts upstream of or within, IMP PMID:34206401

Further genes annotated to more specific terms (5):
clec11a, rflnb, ahsga, fap, atraid

Identifier: GO:0030500
Parent terms: is a regulation of ossification; is a regulation of biomineral tissue development
Regulates: regulates bone mineralization
Child terms with annotated genes: positive regulation of bone mineralization (2); negative regulation of bone mineralization (3)
